Organism: Schizosaccharomyces pombe
Source: Gene Ontology annotations
Aspect: biological process
Evidence codes: IEA electronic annotation

Genes annotated directly (3):
- gal10 (UDP-glucose 4-epimerase/aldose 1-epimerase Gal10): involved in, IEA
- hxk1 (hexokinase 1): involved in, IEA
- hxk2 (hexokinase 2): involved in, IEA

Further genes annotated to more specific terms (23):
pmm1, pfk1, pgm1, pgk1, gpd3, tpi1, pgi1, gal7, tdh1, gpm1, pyr1, tms1, gcd1, eno101, pyk1, ams1, SPOM_SPAC3C7.13C, gal1, zwf1, fba1, eno102, uge1, fbp1

GO term: hexose metabolic process
The chemical reactions and pathways involving a hexose, any monosaccharide with a chain of six carbon atoms in the molecule.
Identifier: GO:0019318
Synonyms: hexose metabolism
Parent terms: is a monosaccharide metabolic process
Child terms with annotated genes: fructose metabolic process (2); glucose metabolic process (18); galactose metabolic process (5); mannose metabolic process (3); hexose biosynthetic process (8); hexose catabolic process (17)
